microRNA set: ZNF521
Species: Homo sapiens
Database: miEAA, miRTarBase mature

microRNAs (1):
hsa-miR-19b-3p
